Organism: Homo sapiens
Source: miEAA, miRWalk GO mature

microRNAs (13):
hsa-let-7b-5p hsa-miR-1-3p hsa-miR-103a-3p hsa-miR-124-3p hsa-miR-133a-3p hsa-miR-16-5p hsa-miR-24-3p hsa-miR-320a-3p hsa-miR-326 hsa-miR-335-5p hsa-miR-484 hsa-miR-615-3p hsa-miR-9-5p

microRNA set: GO0017187 peptidyl glutamic acid carboxylation
